# GW827106X

Organism: Homo sapiens
Source: Probes & Drugs

Targets (19):
- ACVR1B (activin A receptor type 1B): inhibitor; biochemical pActivity 6.07
- MAPK14 (mitogen-activated protein kinase 14): inhibitor; biochemical pActivity 6.21
- CDC42BPG (CDC42 binding protein kinase gamma): inhibitor; biochemical pActivity 6.08
- MAP4K4 (mitogen-activated protein kinase kinase kinase kinase 4): inhibitor; biochemical pActivity 5.92
- NLK (nemo like kinase): inhibitor; biochemical pActivity 5.7
- GAK (cyclin G associated kinase): inhibitor; biochemical pActivity 6.05
- CSNK1D (casein kinase 1 delta): inhibitor; biochemical pActivity 5.61
- MAPK11 (mitogen-activated protein kinase 11): inhibitor; biochemical pActivity 6.02
- TTK (TTK protein kinase): inhibitor; biochemical pActivity 5.79
- DDR1 (discoidin domain receptor tyrosine kinase 1): inhibitor; biochemical pActivity 6.34
- PIK3CG (phosphatidylinositol-4,5-bisphosphate 3-kinase catalytic subunit gamma): inhibitor; biochemical pActivity 5.93
- ACOX1 (acyl-CoA oxidase 1): inhibitor; biochemical pActivity 5.73
- DDR2 (discoidin domain receptor tyrosine kinase 2): inhibitor; biochemical pActivity 5.82
- MAPK9 (mitogen-activated protein kinase 9): inhibitor; biochemical pActivity 5.68
- TGFBR1 (transforming growth factor beta receptor 1): inhibitor; biochemical pActivity 5.74
- GRAMD1A (GRAM domain containing 1A): inhibitor; biochemical pActivity 5.76
- CDK13 (cyclin dependent kinase 13): inhibitor; biochemical pActivity 5.75
- GSK3B (glycogen synthase kinase 3 beta): biochemical pActivity 5.3
- PIK3CA (phosphatidylinositol-4,5-bisphosphate 3-kinase catalytic subunit alpha): inhibitor; biochemical pActivity 6.76
